Organism: Drosophila melanogaster
Source: FlyEnrichr library GO Biological Process GeneRIF Predicted zscore
Set type: genes predicted for the term from their co-expression with genes already linked to it

Genes (109):
salr, bou, Lac, ihog, B-H1, kkv, Doc2, numb, sinu, tkv, esn, Nrx-IV, trn, Antp, en, Nrg, dlp, tnc, ft, br, grh, vari, eyg, fw, Tollo,
ogre, ds, Ptp10D, bowl, Act5C, Wnt5, sdk, ab, dally, wg, Egfr, fj, Inx2, fz, hh, stan, CBP, rols, Eph, gbb, ptc, sano, Eogt, crb, fng,
fra, dpp, Lam, Psi, nkd, ec, mth, gukh, Toll-7, shf, pk, shg, exd, Dad, sas, heph, Cad96Ca, EcR, CtBP, Fas3, ara, TBPH, noc, hid, mirr,
jing, Poxn, nub, Src42A, hth, Dll, hbs, pod1, vg, ci, fz2, PlexB, rn, Sema2b, robo2, 18w, mav, Inx3, ed, Delta, Gli, uif, Cirl, grn, salm,
sd, knk, Ser, tara, drl, emc, N, Dlish, Cad99C

Gene set: wing cell fate specification (GO:0035311)
